Organism: Caenorhabditis elegans
Source: WormBase anatomy annotations

Genes expressed here (7):
- ten-1 (EGF-like domain-containing protein;Teneurin-1;Tox-GHH domain-containing protein): WBPaper00025239
- nhr-2 (Nuclear hormone receptor family member nhr-2): uncertain, WBPaper00002779
- egl-18 (Putative transcription factor egl-18): WBPaper00004833
- cnd-1 (Neurogenic differentiation factor 1): WBPaper00004409
- hcp-3 (Histone H3-like centromeric protein hcp-3): uncertain, WBPaper00005281
- elt-6 (Transcription factor elt-6): WBPaper00040986; WBPaper00004833
- hlh-2 (Helix-loop-helix protein hlh-2): WBPaper00002826

Genes expressed here: WBPaper00040986 (28):
myrf-2, ceh-36, saeg-2, C25D7.10, gadr-1, sup-37, dhhc-10, F21D5.9, sma-9, C50F7.5, lsy-27, hmg-1.2, pbrm-1, ceh-6, swsn-7, egl-27, dsl-1, mir-57, R144.3, ceh-41, ceh-43, ceh-21, irx-1, cdc-5L, lin-26,
nob-1, fkh-4, egl-5

Structure: ABplpppaa
embryonic cell
Identifier: WBbt:0006222
Parent terms: is a embryonic cell
